Gene list: Interferon alpha/beta/delta
Species: Homo sapiens
Database: Harmonizome dataset InterPro Predicted Protein Domain Annotations
Link: https://www.ebi.ac.uk/interpro/entry/IPR000471
Set type: protein domain
Association: protein-protein domain associations by sequence similarity to domain signatures
Measurement: association by computational motif search

Genes (16):
- IFNA1 (interferon alpha 1)
- IFNA10 (interferon alpha 10)
- IFNA14 (interferon alpha 14)
- IFNA16 (interferon alpha 16)
- IFNA17 (interferon alpha 17)
- IFNA2 (interferon alpha 2)
- IFNA21 (interferon alpha 21)
- IFNA4 (interferon alpha 4)
- IFNA5 (interferon alpha 5)
- IFNA6 (interferon alpha 6)
- IFNA7 (interferon alpha 7)
- IFNA8 (interferon alpha 8)
- IFNB1 (interferon beta 1)
- IFNE (interferon epsilon)
- IFNK (interferon kappa)
- IFNW1 (interferon omega 1)
